Set: PMC3151497__F3
Species: Homo sapiens
Database: Harmonizome dataset PFOCR Pathway Figure Associations 2023
Description: MAPK signaling pathway (Pathway Figure Optical Character Recognition, )
Study: PMC3151497
Link: https://pfocr.wikipathways.org/figures/PMC3151497__F3.html
Set type: pathway

Genes (17):
ATF2, CD14, CR2, EGF, EGFR, FAS, FOS, GCK, JUND, MAX, MOS, MPI, MYC, NGF, NLK, SRI, TNF
